Organism: Homo sapiens
Source: Harmonizome dataset CTD Gene-Chemical Interactions
Set type: chemical
Association: gene-chemical associations by manual literature curation
Measurement: association by literature curation

Genes (8):
SRSF7, SRSF6, CLK3, SRSF4, TNF, CLK1, DYRK2, DYRK1A

Gene list: ((5Z)5-(1,3-benzodioxol-5-yl)methylene-2-phenylamino-3,5-dihydro-4H-imidazol-4-one)
Link: http://ctdbase.org/detail.go?type=chem&acc=C578491
